Gene set: nuclear import (GO:0051170)
Species: Drosophila melanogaster
Database: FlyEnrichr library GO Biological Process 2018
Set type: genes annotated to a Gene Ontology biological process

Genes (40):
- cdm (cadmus)
- CG10286 (uncharacterized protein)
- CG10950 (uncharacterized protein)
- CG14712 (uncharacterized protein)
- chinmo (Chronologically inappropriate morphogenesis)
- Cse1 (Chromosome segregation 1)
- Fs(2)Ket (Female sterile (2) Ketel)
- Gp210 (Glycoprotein 210 kDa)
- Impbeta11 (Importin beta11)
- Ipo9 (Importin 9)
- lwr (lesswright)
- mbo (members only)
- msk (moleskin)
- Ntf-2 (Nuclear transport factor-2)
- Ntf-2r (Nuclear transport factor-2-related)
- Nup107 (Nucleoporin 107kD)
- Nup133 (Nucleoporin 133kD)
- Nup153 (Nucleoporin 153kD)
- Nup154 (Nucleoporin 154kD)
- Nup160 (Nucleoporin 160kD)
- Nup188 (Nucleoporin 188kDa)
- Nup205 (Nucleoporin 205kD)
- Nup214 (Nucleoporin 214kD)
- Nup358 (Nucleoporin 358kD)
- Nup50 (Nucleoporin 50kD)
- Nup54 (Nucleoporin 54kD)
- Nup62 (Nucleoporin 62kD)
- Nup75 (Nucleoporin 75kD)
- Nup93-1 (Nucleoporin 93kD-1)
- Nup93-2 (Nucleoporin 93kD-2)
- Nup98-96 (Nucleoporin 98-96kD)
- Nxt1 (NTF2-related export protein 1)
- Ran (Ran)
- Ran-like (Ran-like)
- Ras85D (Ras oncogene at 85D)
- Sec13 (Secretory 13)
- Sumo (Small ubiquitin like modifier)
- tim (timeless)
- Tnpo (Transportin)
- Tnpo-SR (Transportin-Serine/Arginine rich)
